Disease: myositis
Species: Mus musculus
Database: Rat Genome Database disease ontology annotations
Description: A myopathy characterized by muscle inflammation.
Identifier: DOID:633
Synonyms: focal myositides; Focal Myositis; Idiopathic Inflammatory Myopathies; Idiopathic Inflammatory Myopathy; Idiopathic Inflammatory Myositis; Infectious Myositides
Parent terms: is a myopathy; is a Inflammation
Child terms with annotated genes: antisynthetase syndrome (2); polymyositis (46); inclusion body myositis (24); fibromyalgia (18); myositis ossificans (2); Familial Idiopathic Inflammatory Myopathy (2); tendinitis (8)
Evidence codes: IAGP association of genotype and phenotype; ISO sequence orthology

Genes annotated directly (13):
- Tnf (tumor necrosis factor): ISO PMID:10399751
- H2-Aa (histocompatibility 2, class II antigen A, alpha): ISO PMID:17586554 | susceptibility, ISO PMID:16609350; ISO PMID:8814062; ISO PMID:9550481
- Il18 (interleukin 18): treatment, ISO PMID:16968394
- Ighg1 (immunoglobulin heavy constant gamma 1 (G1m marker)): ISO from CTD PMID:18821675
- Igkc (immunoglobulin kappa constant): ISO from CTD PMID:18821675
- Tars1 (threonyl-tRNA synthetase 1): ISO from CTD PMID:23425968
- Hgf (hepatocyte growth factor): disease progression, ISO PMID:8952317
- Il1rn (interleukin 1 receptor antagonist): ISO from CTD PMID:10886238; ISO PMID:18251582
- H2-K1 (histocompatibility 2, K1, K region): IAGP from MouseDO
- H2-Eb1 (histocompatibility 2, class II antigen E beta): ISO PMID:16609350; ISO PMID:17586554; ISO PMID:21125283
- Fcgr4 (Fc receptor, IgG, low affinity IV): susceptibility, ISO PMID:19493236
- H2-Ab1 (histocompatibility 2, class II antigen A, beta 1): ISO PMID:17586554
- Srsf1 (serine and arginine-rich splicing factor 1): ISO PMID:16574722

Further genes annotated to more specific terms (77):
Tnfrsf1b, Cd99l2, Hnf1b, Cfb, Vcp, Anxa11, Mmp1a, Clu, Cyp27b1, Cd36, Mmp1b, H2-Q4, Gstm1, Tnfrsf1a, Thbd, Pms1, Dsc2, C2, Tlr9, Angptl2, Ptpn22, Il1a, Sqstm1, Stat4, Dag1,
C3, Cd40lg, Vdr, Tardbp, Mmp9, Ccl2, Psmb8, Tnfrsf13b, Cx3cl1, Postn, Cat, Gne, Ifng, Myhas, Ryr1, Ccn2, H2-M2, Tlr2, Fancg, Havcr2, Il6, Lrp5, Robo1, Acvr1, Csnk1a1,
Dock11, Cd40, Il1b, Tubg1, Sod2, C9, Fas, Fmod, Hnrnpa2b1, Mbl2, Eng, Capn3, Ccr2, Ikbkg, Il4, Egf, Tlr4, Slit2, Bmp4, Mfn2, Eln, Comt, Lta, Myh2, Hnrnpa1,
Muc5b, Otulin
